Organism: Homo sapiens
Source: Probes & Drugs

Targets (6):
- PSMD14 (proteasome 26S subunit, non-ATPase 14): biochemical pActivity 5.02
- KMT2A (lysine methyltransferase 2A): biochemical pActivity 4.6
- ALDH1A1 (aldehyde dehydrogenase 1 family member A1): biochemical pActivity 4.65
- MEN1 (menin 1): biochemical pActivity 4.6
- F2 (coagulation factor II, thrombin): biochemical pActivity 4.67
- AMPC: biochemical pActivity 4.95

Compound: WAY-348926
